Organism: Homo sapiens
Source: KEA3, The Kinase Library library
Content: substrates predicted from peptide-array kinase motifs

Predicted substrates (63):
ANXA2, SRSF9, PM20D2, RALGPS2, DLG3, RASA3, SH2D3C, RFTN1, RAPH1, MND1, EML4, EPB41, PRKCD, PTBP1, PJA2, HGS, SRCIN1, NIPSNAP1, ARHGEF12, RB1, JUNB, SLC20A2, POLR3E, IRS2, NAALADL2,
NECTIN4, MUC16, SLC39A3, PKP4, ABLIM3, GIT1, DDR2, DDIAS, PLXNB1, PPP1R14B, CSF3R, LAMTOR1, SHC3, PLPPR4, LPP, KMT5A, NDUFB10, FCGR2A, SMG9, PAK6, SRGAP1, FCHO1, TTN, CIRBP, ZNF639,
CNOT9, ARAF, ACLY, HCST, IRS1, FCGR2C, WWP2, ARHGEF5, DDR1, DMTN, TASOR2, TP53BP2, DHX29

Kinase: RET (ret proto-oncogene)
